Organism: Homo sapiens
Source: PANTHER Pathway, Enrichment Map gene sets

Genes (18):
ADCY2, ADCY7, ADRB3, GNAL, GNB1, GNB2, GNB3, GNB4, GNB5, GNG10, GNG12, GNG2, GNG3, GNG4, GNG5, GNG7, GNG8, GNGT2

Pathway: Beta3 adrenergic receptor signaling pathway
Identifier: P04379
